Gene list: Strongyloidiasis
Species: Homo sapiens
Database: Harmonizome dataset DISEASES Text-mining Gene-Disease Association Evidence Scores 2025
Description: A parasitic helminthiasis infectious disease that involves infection of the intestine, lungs, skin and central nervous system with nematode Strongyloides stercoralis. (Human Disease Ontology, DOID_10955)
Set type: disease
Association: gene-disease associations from automated text-mining of biomedical literature
Measurement: association by text-mining

Genes (87):
IL5 CD4 IL4 IFNG HBZ IL13 IL10 ALB FIP1L1 TNF IL6 CRP CD8A IL2 DDX23 EPX GPT RIOK2 ASCL3 CYP3A4 ATP12A ATP4A IL3 IL1B ACE2
SLC25A31 IL2RA IFNA1 RNASE2 RNASE3 IL9 TGFB1 SH2D3A FOXP3 IL1A IL17A PXDNL PXDN CD7 CCL11 CTSL PDGFRA SLC44A1 CXCL8 IL33 KPNB1 IFNA2 SCGB1D4 IGBP1 KRTAP1-3
AAK1 NELFCD RIOK1 IMPA1 CES1 CSF2 GET3 MAGEH1 TMPRSS2 CES2 ACE CCR5 CXCL10 IFNA16 IFNA7 IFNA21 IFNA10 IFNA17 IFNA14 IFNA8 IFNA6 IFNA5 IFNA13 CD2 IFNA4
CTRL CCR3 IFT54 CCL3 PPIG RIOK3 PIK3C2A ABCB1 KPNA7 IL18 PREP TTR
